maintenance of protein location in cell cortex
Nakaseomyces glabratus CBS 138, Gene Ontology annotations

A process in which a protein or protein complex is maintained in a specific location in the cell cortex.

Identifier: GO:0032065
Parent terms: is a maintenance of protein location in cell
Child terms with annotated genes: maintenance of protein location in cell cortex of cell tip (2)
Aspect: biological process
Evidence codes: IEA electronic annotation

Genes annotated directly (1):
- CAGL0E01265g: acts upstream of or within, IEA

Further genes annotated to more specific terms (2):
CAGL0M04565g, CBK1
